Organism: Mus musculus
Source: Gene Ontology annotations
Aspect: biological process
Evidence codes: IBA biological aspect of ancestor; IDA direct assay; IEA electronic annotation; IMP mutant phenotype; ISO sequence orthology; ISS sequence or structural similarity

Genes annotated directly (15):
- Actb (actin, beta): involved in, IEA; ISO
- Arf4 (ARF GTPase 4): acts upstream of or within, IMP (occurs in extraembryonic visceral endoderm) PMID:24586199
- Atp8b1 (ATPase, class I, type 8B, member 1): involved in, ISS; IEA; ISO
- Celsr1 (cadherin, EGF LAG seven-pass G-type receptor 1): acts upstream of or within, IMP PMID:16687519
- Dlg5 (discs large MAGUK scaffold protein 5): acts upstream of or within, IMP PMID:23466739
- Hcn1 (hyperpolarization activated cyclic nucleotide gated potassium channel 1): acts upstream of or within, IMP PMID:15564593
- Insc (INSC spindle orientation adaptor protein): involved in, IBA
- Jam3 (junction adhesion molecule 3): involved in, IEA; ISO
- Napa (N-ethylmaleimide sensitive fusion protein attachment protein alpha): acts upstream of or within, IMP PMID:14758363
- Nckap1 (NCK-associated protein 1): acts upstream of or within, IDA (occurs in embryo) PMID:16831833; IDA (occurs in extraembryonic visceral endoderm) PMID:16831833; IDA (occurs in neural tube) PMID:16831833
- Rab14 (RAB14, member RAS oncogene family): involved in, ISO
- Rdx (radixin): acts upstream of or within, IMP PMID:12068294 | involved in, ISO; IEA
- Shroom2 (shroom family member 2): involved in, ISS PMID:16987870
- Shroom3 (shroom family member 3): involved in, ISS
- Vangl2 (VANGL planar cell polarity 2): acts upstream of or within, IMP PMID:16495441; IMP PMID:16687519

GO term: apical protein localization
Any process in which a protein is transported to, or maintained in, apical regions of the cell.
Identifier: GO:0045176
Synonyms: apical protein localisation; establishment and maintenance of apical protein localization; establishment and maintenance of protein localization in apical part of cell
Parent terms: is a intracellular protein localization
